Set: Ocular cicatricial pemphigoid
Species: Homo sapiens
Database: Enrichr library Rare Diseases AutoRIF Gene Lists
Set type: genes associated with a disease
Resource: https://amp.pharm.mssm.edu/geneshot/

Genes (120):
MSC, C4A, MAL, ITCH, STAR, C3, KRT3, CA2, SCT, MKI67, FOXP3, IL4, MARCO, BID, MUC5B, TJP1, KLF4, AGA, CD80, DCT, SOX2, PDGFRB, HLA-DRB1, GALC, PNP,
LPP, ABCG2, TGFB2, CD5, PTGS2, ABO, IL1RN, DSC1, MUC5AC, POLE, NPY, DSG1, HLA-DRB4, CD40, CASP3, TGFB1, ACTA2, C2, NUCLEOLIN, CD28, PTGER3, SNRNP70, SFXN4, MIF, HP,
CCR5, ANG, C4B, EGF, C5, FRY, MUC1, MIP, COL4A5, SPR, C9, LIF, CD19, IL13, LAMC2, CCN2, CD34, DAP, PTGER4, ACE, HGF, MUC2, HLA-A, AMT, SERPINH1,
PAM, HLA-DQA1, PPL, TIMP1, ICAM1, CD14, CDX2, CTLA4, CKAP4, HLA-B, CD1A, FGF2, DSG3, CHD9, KY, MSN, IL10, VEGFA, C5AR1, DST, TRPM2, PCNA, NGFR, NANOG, APC,
CD68, HLA-DQB1, MPO, BCR, MUC7, MUC16, TLR5, NGF, HLA-DRA, EPCAM, CD86, BOLL, LAT, BAD, SCD, MBP, TNF, CLU, CD4, CCL11
